Organism: Homo sapiens
Source: TransmiR v3, ChIP-seq

Level 1: binding at a predicted promoter (367):
hsa-mir-760, hsa-mir-6829, hsa-mir-342, hsa-mir-4743, hsa-mir-12127, hsa-mir-6869, hsa-mir-3939, hsa-mir-16-1, hsa-mir-4758, hsa-mir-607, hsa-mir-664b, hsa-mir-6089-1, hsa-mir-4671, hsa-mir-21, hsa-mir-4692, hsa-mir-9-3, hsa-mir-198, hsa-mir-937, hsa-mir-4322, hsa-mir-554, hsa-mir-1294, hsa-mir-4267, hsa-mir-3692, hsa-mir-6881, hsa-mir-429,
hsa-mir-7150, hsa-mir-3680-2, hsa-mir-2682, hsa-mir-604, hsa-mir-1179, hsa-mir-6789, hsa-mir-1205, hsa-mir-1206, hsa-mir-8076, hsa-mir-4441, hsa-mir-4660, hsa-mir-939, hsa-mir-7108, hsa-mir-12120, hsa-mir-3173, hsa-mir-6891, hsa-mir-1286, hsa-mir-15a, hsa-mir-600, hsa-mir-4664, hsa-let-7a-1, hsa-mir-190a, hsa-mir-1225, hsa-mir-4329, hsa-let-7f-1,
hsa-mir-3180-4, hsa-mir-598, hsa-mir-4420, hsa-mir-938, hsa-mir-1302-9, hsa-mir-26a-1, hsa-mir-12133, hsa-mir-6807, hsa-mir-4480, hsa-mir-10a, hsa-mir-1843, hsa-mir-6765, hsa-mir-3913-1, hsa-mir-1249, hsa-mir-6773, hsa-mir-6880, hsa-mir-6854, hsa-mir-203b, hsa-mir-651, hsa-mir-4444-1, hsa-mir-4470, hsa-mir-5693, hsa-mir-3064, hsa-mir-6791, hsa-mir-6864,
hsa-mir-4479, hsa-mir-4681, hsa-mir-3180-5, hsa-mir-12114, hsa-mir-26b, hsa-mir-3188, hsa-mir-6876, hsa-mir-4767, hsa-mir-4678, hsa-mir-4737, hsa-mir-6771, hsa-mir-1302-2, hsa-mir-6077, hsa-mir-200b, hsa-mir-1284, hsa-mir-6073, hsa-mir-34a, hsa-mir-1285-1, hsa-mir-3921, hsa-mir-3922, hsa-mir-3165, hsa-mir-3125, hsa-mir-6833, hsa-mir-548v, hsa-mir-4304,
hsa-mir-3134, hsa-mir-3180-3, hsa-mir-10400, hsa-mir-1976, hsa-mir-12128, hsa-mir-6763, hsa-mir-3618, hsa-mir-6075, hsa-mir-3615, hsa-mir-10396a, hsa-mir-6861, hsa-mir-3180-2, hsa-mir-4422, hsa-mir-590, hsa-mir-197, hsa-mir-6887, hsa-mir-12136, hsa-mir-6859-2, hsa-mir-4695, hsa-mir-4442, hsa-mir-5584, hsa-mir-3138, hsa-mir-6511a-2, hsa-mir-6815, hsa-mir-7112,
hsa-mir-6787, hsa-mir-152, hsa-mir-8075, hsa-mir-5696, hsa-mir-24-1, hsa-mir-7114, hsa-mir-4676, hsa-mir-7161, hsa-mir-6813, hsa-mir-3191, hsa-mir-6081, hsa-mir-12119, hsa-mir-4745, hsa-mir-6499, hsa-mir-6742, hsa-mir-634, hsa-mir-548e, hsa-mir-1256, hsa-mir-624, hsa-mir-5004, hsa-let-7d, hsa-mir-6835, hsa-mir-454, hsa-mir-572, hsa-mir-7111,
hsa-mir-378a, hsa-mir-592, hsa-mir-3170, hsa-mir-4514, hsa-mir-5087, hsa-mir-449a, hsa-mir-129-2, hsa-mir-1304, hsa-mir-3143, hsa-mir-10397, hsa-mir-335, hsa-mir-5191, hsa-mir-1306, hsa-mir-4486, hsa-mir-4520-2, hsa-mir-12135, hsa-mir-3649, hsa-mir-6734, hsa-mir-6501, hsa-mir-1302-3, hsa-mir-555, hsa-mir-6849, hsa-mir-3127, hsa-mir-3178, hsa-mir-3198-2,
hsa-mir-193b, hsa-mir-6770-2, hsa-mir-3960, hsa-mir-6748, hsa-mir-3915, hsa-mir-1252, hsa-mir-1255a, hsa-mir-1469, hsa-mir-1282, hsa-mir-558, hsa-mir-6511b-1, hsa-mir-2467, hsa-mir-4793, hsa-mir-8065, hsa-mir-3908, hsa-mir-1910, hsa-mir-3200, hsa-mir-6795, hsa-mir-7-2, hsa-mir-4760, hsa-mir-1302-10, hsa-mir-6894, hsa-mir-1290, hsa-mir-3180-1, hsa-mir-5587,
hsa-mir-6888, hsa-mir-3927, hsa-mir-10394, hsa-mir-4635, hsa-mir-670, hsa-mir-449c, hsa-mir-1305, hsa-mir-12121, hsa-mir-6886, hsa-mir-4757, hsa-mir-548n, hsa-mir-3181, hsa-mir-3605, hsa-mir-4436b-1, hsa-mir-6792, hsa-mir-548ak, hsa-mir-5684, hsa-mir-9899, hsa-mir-7107, hsa-mir-10522, hsa-mir-4674, hsa-mir-1538, hsa-mir-5692c-2, hsa-mir-6083, hsa-mir-12122,
hsa-mir-548s, hsa-mir-32, hsa-mir-4724, hsa-mir-3912, hsa-mir-6852, hsa-mir-625, hsa-mir-6780b, hsa-mir-4668, hsa-mir-7853, hsa-mir-3678, hsa-mir-6794, hsa-mir-548c, hsa-mir-301a, hsa-mir-563, hsa-mir-3166, hsa-mir-10523, hsa-mir-1234, hsa-mir-6895, hsa-mir-582, hsa-mir-3197, hsa-mir-4775, hsa-mir-219a-1, hsa-mir-10392, hsa-mir-1227, hsa-mir-619,
hsa-mir-3940, hsa-mir-8089, hsa-mir-9898, hsa-mir-639, hsa-mir-601, hsa-mir-548ar, hsa-mir-6129, hsa-mir-126, hsa-mir-5703, hsa-mir-6847, hsa-mir-658, hsa-mir-3129, hsa-mir-3913-2, hsa-mir-3622a, hsa-mir-550a-3, hsa-mir-3613, hsa-mir-12129, hsa-mir-5704, hsa-mir-5690, hsa-mir-9903, hsa-mir-551a, hsa-mir-2861, hsa-mir-137, hsa-mir-4715, hsa-mir-12115,
hsa-mir-6865, hsa-mir-6131, hsa-mir-6858, hsa-mir-3650, hsa-mir-3620, hsa-mir-7-1, hsa-mir-3661, hsa-mir-10399, hsa-mir-12130, hsa-mir-128-1, hsa-mir-4254, hsa-mir-4800, hsa-mir-568, hsa-mir-3658, hsa-mir-4640, hsa-mir-4645, hsa-mir-4794, hsa-mir-4638, hsa-mir-4530, hsa-mir-6084, hsa-mir-7844, hsa-mir-3941, hsa-mir-5002, hsa-mir-3193, hsa-mir-320b-1,
hsa-mir-146b, hsa-mir-12132, hsa-mir-3679, hsa-mir-4505, hsa-mir-365a, hsa-mir-3648-2, hsa-mir-548f-5, hsa-mir-6080, hsa-mir-3928, hsa-mir-10525, hsa-mir-1184-1, hsa-mir-3126, hsa-mir-1271, hsa-mir-6726, hsa-mir-548am, hsa-mir-4746, hsa-mir-4508, hsa-mir-4796, hsa-mir-3664, hsa-mir-6772, hsa-mir-16-2, hsa-mir-1207, hsa-mir-640, hsa-mir-320e, hsa-mir-4716,
hsa-mir-4637, hsa-mir-564, hsa-mir-4657, hsa-mir-200a, hsa-mir-3140, hsa-mir-1301, hsa-mir-8085, hsa-mir-548aa-2, hsa-mir-27b, hsa-mir-6124, hsa-mir-3975, hsa-mir-10398, hsa-mir-4477b, hsa-mir-4435-2, hsa-mir-548au, hsa-mir-10393, hsa-mir-9851, hsa-mir-4753, hsa-mir-548av, hsa-mir-3919, hsa-mir-6090, hsa-mir-7705, hsa-mir-3917, hsa-mir-10395, hsa-mir-6775,
hsa-mir-3176, hsa-mir-6757, hsa-mir-4440, hsa-mir-5047, hsa-mir-23b, hsa-mir-613, hsa-mir-4458, hsa-mir-449b, hsa-mir-15b, hsa-mir-6832, hsa-mir-4754, hsa-mir-3124, hsa-mir-4783, hsa-mir-8066, hsa-mir-4497, hsa-mir-1470, hsa-mir-6796

Level 2: binding at a promoter supported by high-throughput data (557):
hsa-mir-4423, hsa-mir-6758, hsa-mir-6800, hsa-mir-365b, hsa-mir-7974, hsa-mir-8073, hsa-mir-6810, hsa-mir-33a, hsa-mir-6780a, hsa-mir-660, hsa-mir-6133, hsa-mir-3942, hsa-mir-4473, hsa-mir-6751, hsa-mir-6079, hsa-mir-3926-1, hsa-mir-4725, hsa-mir-5090, hsa-mir-4784, hsa-mir-378j, hsa-mir-6740, hsa-mir-6805, hsa-mir-1278, hsa-mir-6859-3, hsa-mir-6825,
hsa-let-7i, hsa-mir-3164, hsa-mir-4485, hsa-mir-1322, hsa-mir-3128, hsa-mir-378d-2, hsa-mir-6509, hsa-mir-4667, hsa-mir-6738, hsa-mir-4728, hsa-mir-1273c, hsa-mir-4709, hsa-mir-4453, hsa-mir-1914, hsa-mir-1291, hsa-mir-3132, hsa-mir-4777, hsa-mir-644a, hsa-mir-647, hsa-mir-6843, hsa-mir-6838, hsa-mir-4447, hsa-mir-4644, hsa-mir-6729, hsa-mir-4512,
hsa-mir-330, hsa-mir-609, hsa-mir-3146, hsa-mir-940, hsa-mir-4451, hsa-mir-103a-2, hsa-mir-6508, hsa-mir-659, hsa-mir-1537, hsa-mir-320a, hsa-mir-188, hsa-mir-6851, hsa-mir-148b, hsa-mir-585, hsa-mir-6850, hsa-mir-6735, hsa-mir-339, hsa-mir-3198-1, hsa-mir-1236, hsa-mir-3136, hsa-mir-1908, hsa-mir-4747, hsa-mir-1266, hsa-mir-326, hsa-mir-5588,
hsa-mir-648, hsa-mir-943, hsa-mir-3115, hsa-mir-571, hsa-mir-3684, hsa-mir-5000, hsa-mir-6812, hsa-mir-933, hsa-mir-1293, hsa-mir-637, hsa-mir-8077, hsa-mir-3122, hsa-mir-8064, hsa-mir-7113, hsa-mir-6839, hsa-mir-941-3, hsa-mir-3978, hsa-mir-4461, hsa-mir-3199-2, hsa-mir-4308, hsa-mir-30b, hsa-mir-4750, hsa-mir-559, hsa-mir-6862-2, hsa-mir-6766,
hsa-mir-6823, hsa-mir-1233-1, hsa-mir-3155a, hsa-mir-4762, hsa-mir-4500, hsa-mir-3662, hsa-mir-8058, hsa-mir-362, hsa-mir-500a, hsa-mir-4785, hsa-mir-761, hsa-mir-642a, hsa-mir-664a, hsa-mir-6845, hsa-mir-941-5, hsa-mir-548bb, hsa-mir-3135a, hsa-mir-6871, hsa-mir-6860, hsa-mir-6769b, hsa-mir-4448, hsa-mir-1231, hsa-mir-766, hsa-mir-5089, hsa-mir-4295,
hsa-mir-6747, hsa-mir-130b, hsa-mir-6830, hsa-mir-6754, hsa-mir-345, hsa-mir-6806, hsa-mir-632, hsa-mir-6866, hsa-mir-151a, hsa-mir-1262, hsa-mir-5008, hsa-mir-4755, hsa-mir-548j, hsa-mir-101-2, hsa-mir-942, hsa-mir-5088, hsa-mir-141, hsa-mir-6802, hsa-mir-6890, hsa-mir-4525, hsa-mir-6878, hsa-mir-4751, hsa-mir-4636, hsa-mir-8055, hsa-mir-6836,
hsa-mir-6736, hsa-mir-941-1, hsa-mir-3133, hsa-mir-7109, hsa-mir-3653, hsa-mir-4653, hsa-mir-193a, hsa-mir-6884, hsa-mir-4523, hsa-mir-3609, hsa-mir-6824, hsa-mir-5001, hsa-mir-4766, hsa-mir-6868, hsa-mir-6797, hsa-mir-6856, hsa-mir-7641-2, hsa-let-7g, hsa-mir-1273f, hsa-mir-6132, hsa-mir-4672, hsa-mir-6831, hsa-mir-5010, hsa-mir-1238, hsa-mir-548an,
hsa-mir-4651, hsa-mir-4647, hsa-mir-4326, hsa-mir-3938, hsa-mir-4503, hsa-mir-6746, hsa-mir-1226, hsa-mir-641, hsa-mir-5695, hsa-mir-6893, hsa-mir-6717, hsa-mir-4771-2, hsa-mir-6816, hsa-mir-491, hsa-mir-4742, hsa-mir-203a, hsa-mir-6801, hsa-mir-621, hsa-mir-185, hsa-mir-550a-2, hsa-mir-340, hsa-mir-6511a-1, hsa-mir-4285, hsa-mir-4804, hsa-mir-3973,
hsa-mir-4741, hsa-mir-4761, hsa-mir-2909, hsa-mir-1825, hsa-mir-28, hsa-mir-608, hsa-mir-6768, hsa-mir-181a-1, hsa-mir-4769, hsa-mir-7106, hsa-mir-182, hsa-mir-3671, hsa-mir-30e, hsa-mir-548u, hsa-mir-6879, hsa-mir-1276, hsa-mir-6750, hsa-mir-3158-1, hsa-mir-579, hsa-mir-3655, hsa-mir-6770-3, hsa-mir-3157, hsa-mir-3909, hsa-mir-4781, hsa-mir-4749,
hsa-mir-548aw, hsa-mir-4729, hsa-mir-2277, hsa-mir-6882, hsa-mir-7851, hsa-mir-6889, hsa-mir-4654, hsa-mir-765, hsa-mir-5009, hsa-mir-4721, hsa-mir-4320, hsa-mir-4733, hsa-mir-25, hsa-mir-484, hsa-mir-3651, hsa-mir-6822, hsa-mir-6741, hsa-mir-5687, hsa-mir-4658, hsa-mir-4534, hsa-mir-4474, hsa-mir-4639, hsa-mir-5006, hsa-mir-6857, hsa-mir-3610,
hsa-mir-6783, hsa-mir-553, hsa-mir-500b, hsa-mir-4744, hsa-mir-6790, hsa-mir-6721, hsa-mir-6874, hsa-mir-5187, hsa-mir-4263, hsa-mir-4690, hsa-mir-6834, hsa-mir-711, hsa-mir-4449, hsa-mir-941-4, hsa-mir-4467, hsa-mir-6853, hsa-mir-147b, hsa-mir-3182, hsa-mir-6727, hsa-mir-4687, hsa-mir-4427, hsa-mir-5193, hsa-mir-1254-1, hsa-mir-1237, hsa-mir-581,
hsa-mir-1233-2, hsa-mir-4659a, hsa-mir-19b-1, hsa-mir-4642, hsa-mir-4720, hsa-mir-6840, hsa-mir-580, hsa-mir-2116, hsa-mir-5092, hsa-mir-6770-1, hsa-mir-501, hsa-mir-4435-1, hsa-mir-6817, hsa-mir-7704, hsa-mir-1292, hsa-mir-4446, hsa-mir-5697, hsa-mir-6862-1, hsa-mir-18a, hsa-mir-616, hsa-mir-3654, hsa-mir-320b-2, hsa-mir-762, hsa-mir-6516, hsa-mir-6877,
hsa-mir-5095, hsa-mir-5192, hsa-mir-29c, hsa-mir-6759, hsa-mir-6803, hsa-mir-643, hsa-mir-1183, hsa-mir-140, hsa-mir-8086, hsa-mir-19a, hsa-mir-6753, hsa-mir-6515, hsa-mir-6752, hsa-mir-6786, hsa-mir-4482, hsa-mir-6749, hsa-mir-591, hsa-mir-6716, hsa-mir-29b-2, hsa-mir-561, hsa-mir-7703, hsa-mir-26a-2, hsa-mir-588, hsa-mir-6762, hsa-mir-575,
hsa-mir-6799, hsa-mir-103a-1, hsa-mir-6867, hsa-mir-1302-11, hsa-mir-3611, hsa-mir-548f-3, hsa-mir-6785, hsa-mir-30c-1, hsa-mir-4315-1, hsa-mir-574, hsa-mir-4515, hsa-mir-95, hsa-mir-6859-1, hsa-mir-635, hsa-mir-562, hsa-mir-1289-1, hsa-mir-3179-4, hsa-mir-6125, hsa-mir-6804, hsa-mir-589, hsa-mir-4522, hsa-mir-1229, hsa-mir-6512, hsa-mir-4691, hsa-mir-4707,
hsa-mir-499a, hsa-mir-4424, hsa-mir-544b, hsa-mir-4428, hsa-mir-7976, hsa-mir-548d-1, hsa-mir-4529, hsa-mir-6837, hsa-mir-630, hsa-mir-548k, hsa-mir-4706, hsa-mir-5091, hsa-mir-6875, hsa-mir-378g, hsa-mir-6820, hsa-mir-1303, hsa-mir-148a, hsa-mir-5706, hsa-mir-4438, hsa-mir-3677, hsa-mir-4700, hsa-mir-4727, hsa-mir-4506, hsa-mir-4306, hsa-mir-6848,
hsa-mir-218-2, hsa-mir-1909, hsa-mir-3150a, hsa-mir-3162, hsa-mir-200c, hsa-mir-4517, hsa-mir-6755, hsa-mir-502, hsa-mir-1228, hsa-mir-1287, hsa-mir-627, hsa-mir-4257, hsa-mir-922, hsa-mir-532, hsa-mir-7706, hsa-mir-3137, hsa-mir-3680-1, hsa-mir-611, hsa-mir-4315-2, hsa-mir-4469, hsa-mir-1180, hsa-mir-6719, hsa-mir-5094, hsa-mir-6784, hsa-mir-6505,
hsa-mir-769, hsa-mir-4673, hsa-mir-301b, hsa-mir-6737, hsa-mir-548o-2, hsa-mir-3163, hsa-mir-3929, hsa-mir-4663, hsa-mir-556, hsa-mir-5581, hsa-mir-1182, hsa-mir-4756, hsa-mir-548l, hsa-mir-6811, hsa-mir-6767, hsa-mir-181b-1, hsa-mir-4799, hsa-mir-6745, hsa-mir-6514, hsa-mir-4499, hsa-mir-4738, hsa-mir-1268b, hsa-mir-1307, hsa-mir-1296, hsa-mir-6885,
hsa-mir-3184, hsa-mir-1248, hsa-mir-2276, hsa-mir-7110, hsa-mir-4646, hsa-mir-130a, hsa-mir-924, hsa-mir-603, hsa-mir-3916, hsa-mir-1915, hsa-mir-3116-1, hsa-mir-96, hsa-mir-101-1, hsa-mir-5003, hsa-mir-593, hsa-mir-3179-1, hsa-mir-4723, hsa-mir-1273g, hsa-mir-1270, hsa-mir-6846, hsa-mir-186, hsa-mir-569, hsa-mir-5194, hsa-mir-3160-1, hsa-mir-5787,
hsa-mir-181a-2, hsa-mir-3656, hsa-mir-586, hsa-mir-6892, hsa-mir-941-2, hsa-mir-4489, hsa-mir-6743, hsa-mir-3657, hsa-mir-3936, hsa-mir-4748, hsa-mir-5583-2, hsa-mir-210, hsa-mir-8072, hsa-mir-4765, hsa-mir-6769a, hsa-mir-3177, hsa-mir-626, hsa-mir-6826, hsa-mir-4519, hsa-mir-6739, hsa-mir-6733, hsa-mir-139, hsa-mir-4701, hsa-mir-1302-4, hsa-mir-4730,
hsa-mir-3944, hsa-mir-4722, hsa-mir-638, hsa-mir-92a-1, hsa-mir-455, hsa-mir-1178, hsa-mir-3659, hsa-mir-4504, hsa-mir-17, hsa-mir-6842, hsa-mir-623, hsa-mir-4685, hsa-mir-2110, hsa-mir-4782, hsa-mir-6855, hsa-mir-4434, hsa-mir-1343, hsa-mir-20a, hsa-mir-4999, hsa-mir-628, hsa-mir-6873, hsa-mir-4633, hsa-mir-4641, hsa-mir-2278, hsa-mir-6818,
hsa-mir-4655, hsa-mir-652, hsa-mir-30d, hsa-mir-4774, hsa-mir-3121, hsa-mir-4511, hsa-mir-6793, hsa-mir-4498, hsa-mir-4795, hsa-mir-3192, hsa-mir-576, hsa-mir-5585, hsa-mir-106b, hsa-mir-3607, hsa-mir-6506, hsa-mir-6761, hsa-mir-548al, hsa-mir-578, hsa-mir-5582, hsa-mir-6844, hsa-mir-3691, hsa-mir-183, hsa-mir-548ac, hsa-mir-4665, hsa-mir-548t,
hsa-mir-6827, hsa-mir-6798, hsa-mir-8057, hsa-mir-107, hsa-mir-1181, hsa-mir-1255b-2, hsa-mir-877, hsa-mir-597, hsa-mir-671, hsa-mir-6781, hsa-mir-3120, hsa-mir-7856, hsa-mir-6779, hsa-mir-6070, hsa-mir-135b, hsa-mir-4688, hsa-mir-3139, hsa-mir-4735, hsa-mir-6778, hsa-mir-4786, hsa-mir-548at, hsa-mir-4292, hsa-mir-3130-2, hsa-mir-423, hsa-mir-4779,
hsa-mir-1204, hsa-mir-4680, hsa-mir-567, hsa-mir-187, hsa-mir-181b-2, hsa-mir-4459, hsa-mir-93

Transcription factor: MBD3 (methyl-CpG binding domain protein 3)
